Organism: Mus musculus
Source: miEAA, GO Annotations indirect mature

microRNAs (26):
- mmu-miR-101a-3p
- mmu-miR-106b-5p
- mmu-miR-124-3p
- mmu-miR-129-5p
- mmu-miR-133a-3p
- mmu-miR-136-5p
- mmu-miR-141-3p
- mmu-miR-143-3p
- mmu-miR-145a-5p
- mmu-miR-150-5p
- mmu-miR-17-5p
- mmu-miR-200b-3p
- mmu-miR-200c-3p
- mmu-miR-206-3p
- mmu-miR-20a-5p
- mmu-miR-22-3p
- mmu-miR-26b-5p
- mmu-miR-27a-5p
- mmu-miR-324-3p
- mmu-miR-329-3p
- mmu-miR-362-3p
- mmu-miR-466f-3p
- mmu-miR-466i-3p
- mmu-miR-466q
- mmu-miR-467f
- mmu-miR-669f-3p

microRNA set: positive regulation of brown fat cell differentiation (GO:0090336)
